PMC4099127-pone.0101707.s004.xlsx-common Up lncRNA-Unnamed 24
Homo sapiens, Enrichr library Rummagene signatures

Study: PMC4099127
Set type: gene sets mined from supplementary tables of open-access papers
Resource: https://rummagene.com/

Labelled up (77):
FAM169A, PHF21B, ZNF266, ASCC3, TOMM22, PTPN23, SNAI3, TRIM2, RNASEH1, KLF17, NUF2, PDCD6IP, VAPB, COA6, CCDC73, DDN, NDUFB9, PLD5, MTX1, ULK4, KDM7A, RNF139, TMEM140, FRMD6, FAM24B,
CASK, GMEB2, ZNF562, TESK2, NT5C3A, GNL3L, TNKS2, DTYMK, EPB41, TRIM52, TXNRD3, NSD2, FAM24A, SKA2, KLHL7, SPTY2D1, MVD, TRIM37, EMSY, CBY1, EEF1G, HNRNPK, APC2, ARPIN, TBL2,
RAD1, PRKAG1, ZEB1, TMEM263, GSDMD, VBP1, KLHL22, MSTO1, NDUFB2, ZNF143, ZNF561, BRIX1, DYRK2, MRPS30, SMARCA5, NOP56, AVL9, KANSL1L, TUT1, CAPN10, TATDN1, SATB2, TMEM255A, HOXD9, ST7,
BRD3, GALNT1
